Organism: Homo sapiens
Source: DGIdb

Targets (5):
- ADAMTSL4-AS1 (ADAMTSL4 antisense RNA 1): DTC
- POLK (DNA polymerase kappa): DTC
- POLI (DNA polymerase iota): DTC
- GMNN (geminin DNA replication inhibitor): DTC
- BLM (BLM RecQ like helicase): DTC

Compound: TDR77578
